regulation of neuron projection arborization
Bos taurus, Gene Ontology annotations

Any process that modulates the frequency, rate or extent of the process in which the anatomical structures of a neuron projection are generated and organized into branches.

Identifier: GO:0150011
Synonyms: regulation of neurite arborization; regulation of neurite branching; regulation of neuron projection branching
Parent terms: is a regulation of cell morphogenesis; is a regulation of cell projection organization
Regulates: regulates neuron projection arborization
Child terms with annotated genes: positive regulation of neuron projection arborization (2)
Aspect: biological process
Evidence codes: IEA electronic annotation; ISS sequence or structural similarity

Genes annotated directly (4):
- NTNG2 (netrin G2): involved in, IEA
- MYO9A (myosin IXA): involved in, IEA
- NTNG1 (netrin G1): involved in, IEA
- MOV10 (Mov10 RNA helicase): involved in, ISS

Further genes annotated to more specific terms (2):
MAP3K13, WNT5A
